microRNA set: erythrocyte homeostasis (GO:0034101)
Species: Homo sapiens
Database: miEAA, GO Annotations indirect mature

microRNAs (131):
hsa-let-7a-5p hsa-let-7b-5p hsa-let-7c-5p hsa-miR-1-3p hsa-miR-103a-3p hsa-miR-107 hsa-miR-10b-3p hsa-miR-122-5p hsa-miR-124-3p hsa-miR-128-3p hsa-miR-1291 hsa-miR-1301-3p hsa-miR-140-3p hsa-miR-145-3p hsa-miR-148a-3p hsa-miR-148b-3p hsa-miR-16-5p hsa-miR-196a-5p hsa-miR-2116-5p hsa-miR-216a-3p hsa-miR-218-5p hsa-miR-22-5p hsa-miR-221-3p hsa-miR-222-3p hsa-miR-24-3p
hsa-miR-26a-5p hsa-miR-26b-5p hsa-miR-27a-3p hsa-miR-27b-3p hsa-miR-3065-3p hsa-miR-30a-5p hsa-miR-30d-5p hsa-miR-3125 hsa-miR-3126-5p hsa-miR-3135b hsa-miR-3152-3p hsa-miR-3180-5p hsa-miR-320a-3p hsa-miR-335-5p hsa-miR-33a-3p hsa-miR-3612 hsa-miR-3616-3p hsa-miR-3652 hsa-miR-3667-3p hsa-miR-3677-5p hsa-miR-3681-3p hsa-miR-369-3p hsa-miR-3692-3p hsa-miR-374c-5p hsa-miR-378j
hsa-miR-3916 hsa-miR-3927-3p hsa-miR-3973 hsa-miR-409-3p hsa-miR-4273 hsa-miR-4308 hsa-miR-4317 hsa-miR-4430 hsa-miR-4433a-5p hsa-miR-4433b-5p hsa-miR-4436b-3p hsa-miR-4443 hsa-miR-4445-5p hsa-miR-4446-3p hsa-miR-4448 hsa-miR-4451 hsa-miR-4477a hsa-miR-4492 hsa-miR-4498 hsa-miR-451b hsa-miR-4632-5p hsa-miR-4646-3p hsa-miR-4668-3p hsa-miR-4677-5p hsa-miR-4687-3p
hsa-miR-4690-3p hsa-miR-4691-5p hsa-miR-4694-5p hsa-miR-4701-5p hsa-miR-4721 hsa-miR-4736 hsa-miR-4766-3p hsa-miR-4779 hsa-miR-483-3p hsa-miR-484 hsa-miR-5001-5p hsa-miR-5008-5p hsa-miR-5047 hsa-miR-5193 hsa-miR-520a-5p hsa-miR-525-5p hsa-miR-548c-3p hsa-miR-5590-5p hsa-miR-5685 hsa-miR-5692a hsa-miR-5693 hsa-miR-588 hsa-miR-609 hsa-miR-615-3p hsa-miR-650
hsa-miR-655-3p hsa-miR-660-3p hsa-miR-6721-5p hsa-miR-6734-3p hsa-miR-6735-5p hsa-miR-6739-3p hsa-miR-6749-3p hsa-miR-6755-3p hsa-miR-6758-5p hsa-miR-6775-3p hsa-miR-6779-3p hsa-miR-6792-3p hsa-miR-6804-5p hsa-miR-6828-5p hsa-miR-6831-5p hsa-miR-6839-5p hsa-miR-6856-5p hsa-miR-6859-5p hsa-miR-6873-5p hsa-miR-6875-3p hsa-miR-6875-5p hsa-miR-6879-5p hsa-miR-7156-3p hsa-miR-7156-5p hsa-miR-762
hsa-miR-7843-5p hsa-miR-7845-5p hsa-miR-7974 hsa-miR-7976 hsa-miR-877-5p hsa-miR-92a-3p
